# activin receptor activity

Organism: Xenopus tropicalis
Source: Gene Ontology annotations
Aspect: molecular function
Evidence codes: IBA biological aspect of ancestor

Combining with activin and transmitting the signal from one side of the membrane to the other to initiate a change in cell activity. Activin is one of two gonadal glycoproteins related to transforming growth factor beta.

Genes annotated directly (2):
- acvr2b (activin A receptor type 2B): enables, IBA
- acvr2a (activin A receptor type 2A): enables, IBA

Further genes annotated to more specific terms (5):
acvr1b, tgfbr2l, acvr1c, tgfbr2, tgfbr1

Identifier: GO:0017002
Synonyms: activin-activated receptor activity
Parent terms: is a transmembrane receptor protein serine/threonine kinase activity
Child terms with annotated genes: activin receptor activity, type I (5)
